Chandipura virus phosphoprotein
Homo sapiens, Enrichr library Virus-Host PPI P-HIPSTer 2020

Set type: human proteins that interact, or are predicted to interact, with a virus or viral protein
Resource: http://phipster.org/

Genes (29):
ARHGEF4 ATM CDK2 CLTC CSNK2A1 CTNNB1 EGFR ELAVL1 EP300 EZR GRB2 GSK3B LILRB2 RAD23B SFN SQSTM1 SRC STAT1 STAT3 TBP UBC UBD VARS1 YWHAB YWHAE
YWHAG YWHAH YWHAQ YWHAZ
